# retinoic acid biosynthetic process

Organism: Canis lupus familiaris
Source: Gene Ontology annotations
Aspect: biological process
Evidence codes: IEA electronic annotation

The chemical reactions and pathways resulting in the biosynthesis of retinoic acid, one of the three components that makes up vitamin A.

Genes annotated directly (3):
- ALDH1A3 (aldehyde dehydrogenase 1 family member A3): involved in, IEA
- DHRS3 (dehydrogenase/reductase 3): involved in, IEA
- RBP1 (retinol binding protein 1): involved in, IEA

Further genes annotated to more specific terms (2):
DHRS9, ALDH1A1

Identifier: GO:0002138
Synonyms: retinoic acid anabolic process; retinoic acid biosynthesis
Parent terms: is a diterpenoid biosynthetic process; is a retinoic acid metabolic process; is a monocarboxylic acid biosynthetic process
Child terms with annotated genes: 9-cis-retinoic acid biosynthetic process (3)
